Factor: ZNF232 (zinc finger protein 232)
Species: Homo sapiens
Database: ChIP-Atlas target genes
Method: ChIP-seq peaks within 1 kb of the transcription start site, averaged over public experiments; at most 1,000 genes are listed

Genes ranked by mean peak score (1000):
XKR7, NPAS4, IQSEC3, HTR5A, CELSR3, GLRA1, RAB37, L1CAM, MIA2, CPLX2, EPHA10, RANBP3, MAPK8IP2, SNAP25, MTRNR2L2, BARHL1, CHGB, INSM2, HIPK1, SST, GDAP1L1, SCRT1, MTRNR2L8, ARL17B, ARL17A,
HES3, VWC2L, SLC12A5, ANK1, NTSR2, MMP24, KDM3A, GRM1, CHRM4, SLC39A3, BDH1, UNC80, OGDHL, PTPRN, TCAIM, NPPB, LEMD3, CDIP1, LHFPL5, DNAJC6, SCGN, GCFC2, CCDC92B, HS3ST2, VGF,
SRRM3, SLC7A6OS, PRMT7, MARCHF4, CHRNB2, IKZF3, PDE1C, SVOP, NRSN1, KLF11, HIF1A, MFF, TMEM181, RFC1, SCRT2, KCNK12, ODC1, RMND5A, HPCA, SPOP, PGBD5, PDE4C, KATNA1, CRH, TIGD1,
EIF4E2, CYB5R4, STMN3, SLC25A21, EVI5, USP14, HEMK2, CHGA, CENPA, PIK3R3, SCAMP5, RBM28, OPRM1, SEZ6, GJA10, RNF130, H4C12, CMTR2, PMVK, SCG3, PLEKHM3, GTF3C3, TPH2, SEZ6L2, ASPHD1,
CEP295, PTPRS, AP3B2, KCNH6, NSUN5, ANKRD36, MTF2, PMS2, HMGA1, AIMP2, NR1D1, CPNE4, GRIA2, AATF, NMS, UTP11, RABGGTA, PEX3, ADAT2, FANCL, HDAC2, CPQ, ZNF292, MNAT1, SGTA,
KANSL3, WTAP, SOD2, SNRPB, PCNA, CDK5RAP1, EPM2A, DTD2, UBA6, HBQ1, NME1-NME2, NME1, STX16, GRM2, MED23, DCP1A, CNEP1R1, BICDL1, VRK2, TACO1, ACSL6, TUBGCP3, SLBP, GPR6, DIABLO,
UBE2Q1, RBM18, MRRF, LDHA, HES6, STK25, LTV1, SLC25A36, SNRPB2, WDR74, TRIM44, SLC25A10, HECTD1, H4C3, FAM227B, DTWD1, SPAG4, NDUFAF5, ESF1, ZCCHC7, PRKDC, MCM4, SF3A2, PLEKHJ1, GPR78,
TMEM186, PMM2, NEURL2, CTXN2, CTSA, ZFYVE27, XKR4, S100A8, MRPL3, LRP2BP, ANKRD37, E2F3, DHDDS, ZNF473, VRK3, ATP5F1E, ABCA3, SCG2, PTDSS1, MTERF3, AIP, PSMD3, LMCD1, CERS6, TOMM34,
ARSG, GPR158, RNASEH1, ANKRD36C, ATP6V1B2, SRSF2, MFSD11, SCFD1, CDCA7, THUMPD3, CSTF1, AURKA, DDX56, AAR2, NPRL2, CYB561D2, CISD1, SRSF6, G6PC3, PET117, KAT14, CNTRL, C5, APMAP, MOB4,
MRPL44, CCNL1, BAIAP2, ZNF219, TEX14, RAD51C, NRL, H4C11, KAT5, CKLF-CMTM1, CKLF, CNPY3, HEATR5A, SPHK1, PIGF, CRIPT, PDHB, ZNF337, WDR36, SLC7A11, NUF2, ALKBH2, DCLRE1B, AP4B1, RSPH3,
TMX3, TINF2, CCDC102B, UBAP2L, LTAP1, DDX1, ACTR3, G2E3, TMEM230, PTP4A2, TSLIG3B, MIPOL1, EAPP, H1-2, FAAH, PUM2, LCLAT1, ICE2, CRLS1, VPS29, TMEM242, RAD9B, ACSL3, MLXIP, ARL6IP1,
DNER, VPS25, PDCD2L, MTHFD2, EBAG9, MRPL39, AK2, SRP19, HDAC4, H4C4, ACAD9, KIAA1958, HSDL2-AS1, PCNX4, MED31, C17orf100, AGPS, SEC14L1, PHF20, FGFBP3, USP37, RPL31, PRMT5, OPA1, CNOT9,
NPDC1, NFKBIA, TEFM, KCNB1, LRRC59, DAXX, ATIC, RRP1B, PKP4, HSF2BP, RANBP2, NOC3L, FAM133B, POLR2J3, LOC112694756, CCDC107, TMEM179, SLC30A6, CDC16, ANO10, ABHD5, AKAP11, UNC13A, EIF2D, VARS2,
MPHOSPH10, MCEE, SAYSD1, NEK3, CPNE9, LRIF1, TCERG1, SPRYD4, PNPT1, PPP1R3C, H4C15, H4C14, ANKAR, ZNF451, KCNC1, COPS7B, IRF9, BCL7C, TOMM5, NUCLEOLIN, SCAPER, DBI, C2orf76, TBC1D13, RAD50,
TMEM106B, POLE4, AP3S2, ZSCAN12, NFATC3, IPO4, PCCB, TUBA1B, ESYT3, TOB2, LRRC37A3, HDDC2, ZNF23, FAM177A1, NID1, MRPL16, NR1H3, GPN1, GOLGA8A, CCDC121, ACP2, TMEM101, PTGES3, SETD6, CCDC88A,
AKR1A1, MBNL1, INTS12, GSTCD, FAN1, PNN, EPB41L4B, C10orf88, AKAP10, USPL1, RAMAC, HMGB1, CPPED1, BCL7B, OXSM, NGLY1, STAT3, SAR1B, NDUFC2-KCTD14, NDUFC2, MLH3, DNAJC11, ABCC6, WDR35, MITD1,
PCSK1, LONP2, ABCC11, SF3A3, NBPF1, GEMIN2, BRMS1L, RETSAT, E2F6, SEC24A, NANP, ZC3H7A, PIP4P1, CALM1, AXIN2, TANK, FOSL2, DPY19L4, UTP3, MTHFD1, MIS18BP1, NDUFAF1, MARCHF8, THNSL1, SLC24A1,
RBL1, NCOA3, INTS14, BUD13, ZCCHC3, WASHC4, USP42, GMCL1, DR1, RIOK2, POLR2C, CDC50A, ANKRD34C, SRPK1, RAB3C, CDC27, SIRT4, AGGF1, XKR9, THUMPD2, LACTB2, H3C3, PHF1, DHX40, ACYP2,
ITPRID2, CCDC83, TOP3B, PIGL, MAPK8, IFT56, MOGAT1, MAP2K2, TMA16, CCNC, M6PR, KLRG1, CCN2, AARS2, TSEN15, SLC38A1, PYURF, PIGY, PAQR4, HERC3, WDR89, H2BC17, H2AC17, XRCC5, NXF1,
ASPH, NGDN, HLTF, GID8, DIDO1, CLVS1, AKAIN1, UTS2R, CLK1, C7orf25, ZSCAN26, RGPD8, RGPD6, RGPD5, GDAP1, EBPL, ABCF1, THUMPD1, RBM12, FUS, CPNE1, TUBD1, SMC3, RPS6KB1, PRDX1,
PDP2, MST1, ZNRF2, NPM1, KIF27, FBXO33, EIF2B3, EFCAB13, SREK1IP1, EXOSC6, DHRS4, CWC27, CWC25, ZNF84, DYNLT2, FAM163B, ERMARD, SULT6B1, IDH3B, CEBPZOS, ZNFX1, PSMF1, PEDS1-UBE2V1, PEDS1, DYNLT4,
SCAND1, RUSF1, MRPL17, BTBD19, RHOB, PRORP, PPP2R3C, MARCHF11, TM9SF1, POLR3E, PARL, MSH5, SOWAHC, SEPTIN10, RPTOR, CACYBP, POGK, EIF3B, ACTL6B, SGF29, NOL7, NAGK, KCNH4, COPS7A, ZNF76,
SPAG16, SLC6A5, RPL37A, ANKHD1-EIF4EBP3, ANKHD1, THOC1, NABP1, GOPC, SRSF7, DNAH14, XYLB, TPRA1, NHEJ1, MCM2, COPS8, PSME4, ABLIM1, PM20D2, IARS1, HSPE1-MOB4, HSPE1, HSPD1, GINS3, VTA1, NREP,
NOP58, NMBR, SYNJ1, SLC35F5, DPP10, UGDH, PSMD7, PGP, MTIF2, SUPT7L, SLC4A1AP, RPS15, RPH3A, RPS7, RPL22L1, RABL2B, COPS6, PRLHR, SLC25A3, NET1, MRPL53, TTI2, MRPS5, IFT38, ZNF343,
SNRPD1, SLC3A2, MSL2, LAMP1, GTF3A, DUSP11, TRDMT1, DRD2, CSE1L, CUL5, ZBTB35, TOB1, RTTN, RAB3GAP2, KCTD13, GORASP2, SRP54, PSMD8, NUFIP2, MTLN, ALDH7A1, TRIM67, SYP, ANKRD36B, ZNF644,
TRIP4, RPS20, C16orf46, MRPL58, TSLIG1, TRMT11, RBBP4, GINS1, UNC50, TMEM268, PREPL, OLA1, POFUT3, DDIT4, COA5, CAMKMT, ACIN1, YTHDF1, TOX3, NFE2L2, YARS1, XRRA1, USP4, UCP2, TRIM26,
SPCS2, S100PBP, RNF187, NOP14, GRK4, GPN3, FAM216A, DCLRE1C, ZKSCAN2, NME6, GLS2, ARFGAP3, SLC44A1, PRRC2B, EIF2S2, H1-4, HM13, TBC1D19, OSGEPL1, COMMD1, SRSF3, FMNL3, DPY30, SCAF11, PKLR,
NMNAT1, NADK2, LZIC, ID2, EIF3A, EEF1AKMT1, ABHD12, MTMR2, MARCHF7, DUS3L, DAD1, TOLLIP, SPTSSA, MRPS31, MAT2A, BFAR, TIMM21, MBIP, FBXO15, CETN3, WASHC2C, IFT70A, MRPS10, ISM1, CEP68,
CALM2, WDR33, TASOR, MDP1, DHRS2, ZCWPW2, SNF8, SDHAF4, AZI2, AP3S1, ZNF248, RFC4, LUC7L, CRBN, TRA2B, PNPO, PABPC1, MRPS18C, LSM5, HELQ, EIF3D, DCAF11, CHEK1, DMAP1, TVP23B,
NHLRC1, DLX2, NUP153, MAK16, FRG1, SNX5, NUP54, NIPSNAP1, MGME1, INTS2, HNRNPF, DNAJC19, B4GALT3, ZC3H11A, GNPDA2, ZSCAN9, UGGT1, NCOA7, ZNF180, DPP8, SULT1A1, SMARCD2, RMDN2, PALB2, DCTN5,
CCDC66, TTC4, RWDD1, WDR45B, PSMA1, SPMIP6, LATS1, KIAA1586, GNE, MOCS3, LRP6, KANK1, HHIPL1, DPM1, CCDC85C, CACNG3, QTGAL, REX1BD, REPIN1, DCPS, TCFL5, SPG11, MBTPS2, EZH1, TNKS2,
CBFA2T2, ALG1, SULT1A4, SULT1A3, SRSF1, SLTM, POLR1H, DDX19B, C5orf63, CTNNB1, COQ8A, RAD9A, KRI1, H3C2, UGT2B10, TIMM22, CKMT1B, ZNF770, RAB5IF, PHF3, RAE1, PRPF18, KDM1A, ESD, TGOLN2,
SLC22A31, OSGEP, EEA1, APEX1, STK4, SLC19A3, RETREG2, PMS1, ORMDL1, NUDT4, MYH7B, GSS, CRNKL1, CNPPD1, CFAP61, PODXL2, PC, MRPL33, MAZ, KIF2A, GARS1, NUP50, RPL10A, ATP5MC2, ACY1,
TMEM41A, TBCB, POLR2I, FNIP1, CHCHD5, ATR, SNRPG, SF3B6, RAD54L2, PLCH2, MRS2, HASPIN, HAL, FERMT1, FAM228B, ZNF721, WASHC2A, THAP5, PIGG, KIZ, GTF3C4, FRA10AC1, DNAJB9, DDX31, TDP2,
SLC36A4, LONP1, HNRNPC, CCAR2, CATSPERD, ACOT13, STARD4, RUNDC3A, RPS6, PDE7A, URGCP, UBE2D4, RPL37, HMGB2, ADAM17, SLC30A5, RBM45, PRR3, PLAG1, RMP64, GNL1, CHCHD7, ZNF391, WDR24, SMIM26,
PYGB, DDX18, CCDC86, UBB, TPD52L2, TM9SF4, LDAH, ZNF165, WBP2, SUMF2, SPNS1, NUP107, INSR, SLX4IP, SLC25A13, RMND1, NSFL1C, NKIRAS1, DCPH1, KIFC1, CBX1, HAPSTR1, STT3B, SHH, RPP21,
MCU, ZNF322, ZBTB45, COMMD2, C4B_2, C4B, TM7SF3, STXBP2, MED13, HRH3, RIF1, LUC7L3, C14orf119, TMEM198, PLLP, FANCA, CHPF, TBCA, RSL1D1, DYNLRB2, DHRS4L2, ADGRG6, TULP3, TAF1B, RPLP1,
RBM34, ZSWIM7, TTC19, SNRPE, MRPL40, HIRA, F11, EEF2K, CCDC43, CAMLG, ZNF783, PSMA6, MAPK14, GABPB1, CC2D1A, BRME1, USP30, FAABTP, TBC1D15, SLC35A3, TSLIG3A, ELK4, ECHDC1, CLCN7, PMPCA,
ENTR1, XRN2, TF, SF3B5, RPL28, PHF10, EXOC2, UBE2D3, TOMM22, L3HYPDH, JKAMP, DDN, CISD2, PCID2, LZTR1, HMGN3, GPCPD1, CUL4A, AGPAT5, ZSCAN30, SLC9A8, PITRM1, NDUFA12, HEXA, FN1,
DRG2, SUPT3H, SRRM2, RPL5, NSG2, H1-10, DRAP1, CEBPZ, CCNB1, C11orf68, SUGP2, ARMC6, SOS1, RIOK1, GLUL, ENOSF1, EIF3CL, EIF3C, DNMT3A, CSNK1A1, CAGE1, C19orf53, KPNB1, FBXL17, SCAND3
